# negative regulation of myoblast differentiation

Organism: Homo sapiens
Source: miEAA, miRPathDB GO Biological process mature

microRNAs (3):
- hsa-miR-29b-3p
- hsa-miR-130a-3p
- hsa-miR-206
